GO term: transcription factor TFIIA complex
Species: Nakaseomyces glabratus CBS 138
Database: Gene Ontology annotations
Description: A component of the transcription machinery of RNA Polymerase II. In humans, TFIIA is a heterotrimer composed of an alpha (P35), beta (P19) and gamma subunits (P12).
Identifier: GO:0005672
Parent terms: is a RNA polymerase II transcription regulator complex; part of RNA polymerase II, holoenzyme
Aspect: cellular component
Evidence codes: IEA electronic annotation

Genes annotated directly (1):
- CAGL0J07106g: part of, IEA
